PSB-SB-487
Homo sapiens, Probes & Drugs

Targets (4):
- CNR1 (cannabinoid receptor 1): cellular pActivity 5.93
- CNR2 (cannabinoid receptor 2): cellular pActivity 6.54
- GPR18 (G protein-coupled receptor 18): cellular pActivity 4.9
- GPR55 (G protein-coupled receptor 55): cellular pActivity 6.95
